Organism: Mus musculus
Source: CellMarker 2.0
Tissue: Embryo
Condition: normal

Marker genes (2):
- Gfap (glial fibrillary acidic protein): experiment (PMID 32188700)
- Slc1a3 (solute carrier family 1 (glial high affinity glutamate transporter), member 3): experiment (PMID 32518258)

Cell type: Astrocyte, Embryo
Cell Ontology: CL:0000127
Papers: Serum and transforming growth factor beta regulate glial fibrillary acidic protein in serum-free-derived mouse embryo cells. Proceedings of the National Academy of Sciences of the United States of America 1990 (PMID 1700431) | Down regulation of nestin by TGF-beta or serum in SFME cells accompanies differentiation into astrocytes. Neuroreport 1994 (PMID 7529590) | Bone morphogenetic proteins induce differentiation in astrocyte lineage cells. Growth factors (Chur, Switzerland) 1994 (PMID 7530466) | Expression of a TGF beta regulated, brain-specific mRNA in serum-free mouse embryo (SFME) cells. Neuroscience letters 1993 (PMID 8361632) | Differentiation of serum-free mouse embryo cells into astrocytes is accompanied by induction of glutamine synthetase activity. Journal of neuroscience research 1995 (PMID 8568918) | Serum-free mouse embryo cells generate a self-sustaining feedback loop for an astrocyte marker protein and respond to cytokines and bisphenol A in accordance with the subtle difference in their differentiation state. Cell biology international 2007 (PMID 17210262) | Differentiation of serum-free mouse embryo cells into an astrocytic lineage is associated with the asymmetric production of early neural, neuronal and glial markers. Biological & pharmaceutical bulletin 2008 (PMID 18451536) | Time course regulatory analysis based on paired expression and chromatin accessibility data. Genome research 2020 (PMID 32188700)
